Organism: Homo sapiens
Source: GenCC gene-disease validity submissions

Genes (1):
- RETREG1 (reticulophagy regulator 1): definitive (autosomal recessive, G2P) PMID:19838196; strong (autosomal recessive, PanelApp Australia) PMID:19838196 PMID:24327336

Disease: neuropathy, hereditary sensory and autonomic, type 2B
Identifier: MONDO:0013142
